CDP-diacylglycerol metabolic process
Homo sapiens, miEAA, miRPathDB GO Biological process mature

microRNAs (1):
- hsa-miR-19a-3p
